SWI/SNF complex
Homo sapiens, miEAA, miRPathDB GO Cellular component mature

microRNAs (4):
hsa-miR-222-3p, hsa-miR-3202, hsa-miR-324-5p, hsa-miR-485-3p
